secretory granule maturation (GO:0061792)
Rattus norvegicus, miEAA, GO Annotations indirect mature

microRNAs (3):
rno-miR-292-5p, rno-miR-30a-5p, rno-miR-30e-5p
